Organism: Homo sapiens
Source: Enrichr library PhenGenI Association 2021
Set type: genes mapped to variants associated with a trait
Resource: https://www.ncbi.nlm.nih.gov/gap/phegeni

Genes (13):
AHR, ARID1B, CLEC12B, COXFA4P2, CSF1, EPS8L3, LOC102724020, NAB2, NMTRV-TAC1-1, RAD17P1, STAT6, STK32B, ZPLD1

Gene list: Sensation Disorders
